Organism: Mus musculus
Source: Alliance of Genome Resources disease annotations
Evidence codes: IEA electronic annotation; TAS traceable author statement

Associated genes (1):
- Ambn (ameloblastin): implicated, TAS (Ambn<tm1Nid>) PMID:15583034 | implicated via orthology, IEA based on AMBN (Hsa)

Disease: amelogenesis imperfecta type 1F
An amelogenesis imperfecta that has material basis in homozygous mutation in the ameloblastin gene (AMBN) on chromosome 4q13.
Identifier: DOID:0110065
Synonyms: AI1F; AMBN-RELATED CONDITION; amelogenesis imperfecta, hypoplastic type 1F; amelogenesis imperfecta, hypoplastic type IF; amelogenesis imperfecta type IF
Parent terms: is a autosomal recessive disease; is a amelogenesis imperfecta
